axonal transport
Macaca mulatta, Gene Ontology annotations

The directed movement of organelles or molecules along microtubules in axons.

Identifier: GO:0098930
Synonyms: axon cargo transport; axoplasmic transport
Parent terms: is a axo-dendritic transport
Child terms with annotated genes: anterograde axonal transport (26); retrograde axonal transport (11); axonal transport of mitochondrion (16)
Aspect: biological process
Evidence codes: IEA electronic annotation

Genes annotated directly (2):
- ATG5 (autophagy related 5): involved in, IEA
- ATG16L1 (autophagy related 16 like 1): involved in, IEA

Further genes annotated to more specific terms (43):
- KIF1A (kinesin family member 1A)
- ARL8A (ADP ribosylation factor like GTPase 8A)
- BLOC1S3 (biogenesis of lysosomal organelles complex 1 subunit 3)
- AP3S1 (adaptor related protein complex 3 subunit sigma 1)
- HDAC6 (histone deacetylase 6)
- TMEM108 (transmembrane protein 108)
- ARL8B (ADP ribosylation factor like GTPase 8B)
- TRIM46 (tripartite motif containing 46)
- DLG2 (discs large MAGUK scaffold protein 2)
- NEFL (neurofilament light chain)
- AP3M1 (adaptor related protein complex 3 subunit mu 1)
- LOC703921 (protein ARMCX6)
- HIF1A (hypoxia inducible factor 1 subunit alpha)
- ARMCX1 (armadillo repeat containing X-linked 1)
- RAB21 (RAB21, member RAS oncogene family)
- HSPB1 (heat shock protein family B (small) member 1)
- NETO1 (neuropilin and tolloid like 1)
- DYNC1H1 (dynein cytoplasmic 1 heavy chain 1)
- AP3M2 (adaptor related protein complex 3 subunit mu 2)
- KIF5C (kinesin family member 5C)
- SOD1 (superoxide dismutase 1)
- HSBP1 (heat shock factor binding protein 1)
- KIF3A (kinesin family member 3A)
- AP3D1 (adaptor related protein complex 3 subunit delta 1)
- MGARP (mitochondria localized glutamic acid rich protein)
- PAFAH1B1 (platelet activating factor acetylhydrolase 1b regulatory subunit 1)
- KIFC2 (kinesin family member C2)
- KIF1B (kinesin family member 1B)
- SNAPIN (SNAP associated protein)
- ARMC10 (armadillo repeat containing 10)
- KIF5B (kinesin family member 5B)
- ACTR10 (actin related protein 10)
- AP3B2 (adaptor related protein complex 3 subunit beta 2)
- SYBU (syntabulin)
- MAP1A (microtubule associated protein 1A)
- KIF1C (kinesin family member 1C)
- NEFH (neurofilament heavy chain)
- AP3B1 (adaptor related protein complex 3 subunit beta 1)
- ARMCX2 (armadillo repeat containing X-linked 2)
- KIF5A (kinesin family member 5A)
- ARMCX3 (armadillo repeat containing X-linked 3)
- DTNBP1 (dystrobrevin binding protein 1)
- BLOC1S6 (biogenesis of lysosomal organelles complex 1 subunit 6)
